# Mamastrovirus 1 3C-like serine proteinase

Organism: Homo sapiens
Source: Enrichr library Virus-Host PPI P-HIPSTer 2020
Set type: human proteins that interact, or are predicted to interact, with a virus or viral protein
Resource: http://phipster.org/

Genes (15):
- APP (amyloid beta precursor protein)
- ATM (ATM serine/threonine kinase)
- GRB2 (growth factor receptor bound protein 2)
- HTRA3 (HtrA serine peptidase 3)
- HTRA4 (HtrA serine peptidase 4)
- SFN (stratifin)
- SRC (SRC proto-oncogene, non-receptor tyrosine kinase)
- STAT1 (signal transducer and activator of transcription 1)
- STAT3 (signal transducer and activator of transcription 3)
- YWHAB (tyrosine 3-monooxygenase/tryptophan 5-monooxygenase activation protein beta)
- YWHAE (tyrosine 3-monooxygenase/tryptophan 5-monooxygenase activation protein epsilon)
- YWHAG (tyrosine 3-monooxygenase/tryptophan 5-monooxygenase activation protein gamma)
- YWHAH (tyrosine 3-monooxygenase/tryptophan 5-monooxygenase activation protein eta)
- YWHAQ (tyrosine 3-monooxygenase/tryptophan 5-monooxygenase activation protein theta)
- YWHAZ (tyrosine 3-monooxygenase/tryptophan 5-monooxygenase activation protein zeta)
